glaucoma, primary open-angle
Homo sapiens, Harmonizome dataset GAD Gene-Disease Associations

disease cluster belonging to disease group vision (Genetic Association Database)

Set type: disease
Association: gene-disease associations curated from genetic association studies
Measurement: genetic association by data aggregation from genome-wide association and other genetic association studies

Genes (15):
- APOE (apolipoprotein E)
- CDH1 (cadherin 1)
- CDKN1A (cyclin dependent kinase inhibitor 1A)
- CYP1B1 (cytochrome P450 family 1 subfamily B member 1)
- GSTM1 (glutathione S-transferase mu 1)
- GSTM3 (glutathione S-transferase mu 3)
- GSTP1 (glutathione S-transferase pi 1)
- GSTT1 (glutathione S-transferase theta 1)
- IGF2 (insulin like growth factor 2)
- MYOC (myocilin)
- OPTN (optineurin)
- TAP1 (transporter 1, ATP binding cassette subfamily B member)
- TAP2 (transporter 2, ATP binding cassette subfamily B member)
- VAMP5 (vesicle associated membrane protein 5)
- VAMP8 (vesicle associated membrane protein 8)
